# Foxa2 (forkhead box A2) (part 2 of 4)

Organism: Mus musculus
Source: UniBind robust binding sites
Method: ChIP-seq peaks with a well-placed motif match, within 1000 bases of a transcription start site; from most of the collection's experiments

Genes with a site, most supported first, continued:
Fxn, Gm50378, Smarca2, Rfx3, ENSMUSG00000100075, Mir101b, Jak2, Cd274, Il33, Mbl2, Asah2, Gm50210, Papss2, Fas, Pank1, Pcgf5, Gm47735, Kif11, ENSMUSG00000069554, Tbc1d12, Cyp2c53-ps, Cyp2c54, Lcor, Zfyve27, Slc25a28,
BC037704, Chuk, Ndufb8, Btrc, Gm6967, As3mt, Sh3pxd2a, ENSMUSG00000086121, 1700054A03Rik, Gm30381, ENSMUSG00000118003, Smc3, Gpam, Gm22271, Ablim1, 4930449E18Rik, Pnliprp1, Eif3a, Prdx3, Zfp950, Rpp38, Fam107b, Gm13181, Frmd4a, Sephs1,
Camk1d, Nudt5, Cdc123, Upf2, Echdc3, Dnajc1, Msrb2, Enkur, Thnsl1, Cimip2a, Tubb4b, Qsox2, Snapc4, Gm13563, Sec16a, 0610009E02Rik, Surf6, Brd3, ENSMUSG00000048316, Urm1, Zer1, Tbc1d13, Crat, Ptpa, Exosc2,
Uck1, Slc25a25, Gm37169, Eeig1, Tor2a, Mrrf, Rbm18, Pdcl, Nr6a1, Golga1, Gm13467, Acvr2a, Mmadhc, Gm13483, Nmi, Gpd2, Dapl1, Wdsub1, Baz2b, Gm13572, ENSMUSG00000086603, Marchf7, Grb14, ENSMUSG00000086881, Abcb11,
Nfe2l2, E030042O20Rik, Sestd1, Cerkl, Itprid2, Gm13686, Selenoh, Slc43a1, Or9m1b, Psmc3, Gm13778, Ambra1, Phf21a, ENSMUSG00000075020, Cat, Gm13878, 4931422A03Rik, Cstf3, Elp4, Immp1l, ENSMUSG00000105821, Gm13975, Fsip1, Eif2ak4, Dnajc17,
Zfyve19, Ehd4, Capn3, ENSMUSG00000065083, Ppip5k1, Eif3j1, ENSMUSG00000104603, ENSMUSG00000081219, Spata5l1, Bloc1s6, Bloc1s6os, Usp8, Stard7, Tmem87b, Snrpb, Rnf24, 5330413P13Rik, Crls1, Ovol2, ENSMUSG00000084837, Insm1, 9030622O22Rik, Rspo4, ENSMUSG00000109877, Dynlrb1,
Pigu, Mir695, Gss, ENSMUSG00000085010, ENSMUSG00000085317, Rbm39, Nnat, Ralgapb, Dhx35, Fitm2, Tomm34, Slpi, Gm28163, Zmynd8, Gm11468, Znfx1, Zfas1, Gm25878, ENSMUSG00000098430, Pard6b, ENSMUSG00000087382, Vapb, Zfp972, Lsm14b, Dido1,
Rbis, Gm43672, Tbl1xr1, Rpl22l1, ENSMUSG00000103827, Kcnmb3, Ndufb5, Mrpl47, Gm43255, Bltp1, Afg2a, Nudt6, Intu, Gm22043, Gm38357, Elf2, Gm30074, Cog6, Gm43376, Gm42842, Tm4sf4, Gm9645, Serp1, Eif2a, ENSMUSG00000106553,
Selenot, Slc33a1, Rsrc1, Mlf1, ENSMUSG00000103718, Tmem144, Map9, Fga, Tmem131l, Gatb, ENSMUSG00000085527, Arhgef11, ENSMUSG00000093230, Mef2d, Sema4a, Gm43714, Dap3, Shc1, Jtb, Ints3, Snapin, Rptn, Gm37857, Pogz, Selenbp1,
Lysmd1, Scnm1, Prune1, Mindy1, Rprd2, Ciart, H3c13, ENSMUSG00000074398, ENSMUSG00000087610, Polr3gl, Rbm8a, 6330549D23Rik, Ankrd35, Acp6, Hmgcs2, Hsd3b5, Gm42869, Sike1, Nras, Dennd2c, Rsbn1, Cttnbp2nl, ENSMUSG00000104835, Gstm5, 4933431E20Rik,
Gstm3, Gm12523, Sars1, Gpsm2, Olfm3, Sass6, Gm42664, Alg14, Gm42593, ENSMUSG00000057359, Mir760, Gm43569, Snora24, ENSMUSG00000104960, Gm43009, Egf, 6330410L21Rik, Tet2, Gm42567, Cxxc4, Slc39a8, Trmt10a, Gm16559, Adh4, Gbp5,
Gbp3, Gbp2, Gtf2b, Ctbs, Rpf1, Adgrl2, 1810013D15Rik, Srsf11, ENSMUSG00000083186, Chchd7, Sdcbp, Gm23860, Ca8, Trp53inp1, Nbn, Cnr1, Tzmp1, Topors, Smu1, Trmo, Col15a1, Baat, Aldob, Tmem38b, Klf4,
Snx30, Mup20, Slc31a1, Fkbp15, Tnfsf15, Cer1, Frem1, Ttc39b, Ccdc171, Slc24a2, Klhl9, Caap1, Gm12852, Atg4c, Jak1, Gm12801, Gm12793, Leprot, Gm12718, Tceanc2, Dio1, Scp2, Coa7, Gm12738, Kti12,
Cdkn2c, Pdzk1ip1, ENSMUSG00000028700, ENSMUSG00000096280, Zfp691, Foxj3, Frg2f1, Cap1, Trit1, Utp11, Zfp362, Rnf19b, Yars1, S100pbp, Ptp4a2, Pef1, Pum1, Srsf4, ENSMUSG00000077323, Gm28872, Snora44, ENSMUSG00000064949, Snora16a, ENSMUSG00000080615, ENSMUSG00000105911,
Wdtc1, Arid1a, Dhdds, Stmn1, ENSMUSG00000092812, Maco1, Nipal3, Gale, Rap1gap, Rap1gapos, Rcc2, ENSMUSG00000097620, ENSMUSG00000103366, Dhrs3, Gm13065, ENSMUSG00000085097, Errfi1, 1700045H11Rik, Dnajc11, Espn, Chd5, ENSMUSG00000065044, Sri, Dbf4, Cd36,
Gnat3, Ptpn12, ENSMUSG00000106269, Gm42509, Nub1, Galnt11, Gm26608, Dnajb6, ENSMUSG00000053121, Cenpa, Khk, Slc5a6, Atraid, ENSMUSG00000101678, Gtf3c2, Nrbp1, Gm9970, Slc4a1ap, Supt7l, Gm10463, Yes1, Prr14l, Depdc5, Gm42848, Rnf4,
Mrfap1, Gm43456, Cc2d2a, ENSMUSG00000072962, Gm42983, Qdpr, Slit2, Gm43178, Cckar, Stim2, Pgcka1, ENSMUSG00000097668, Tmem156, 9130230L23Rik, Guf1, ENSMUSG00000107291, Lnx1, ENSMUSG00000085657, ENSMUSG00000107061, Cep135, Cenpc1, ENSMUSG00000106282, Rufy3, Grsf1, Slc4a4,
Thap6, Cxcl10, Fam47e, Shroom3, Cnot6l, Gm33370, Gm33100, 2310034O05Rik, Arhgap24, Mir5619, Gm43545, Gm43302, Gbp6, Lrrc8b, Lrrc8d, Zfp932, ENSMUSG00000097863, Chfr, Fbrsl1, Gm42596, Crybb3, Lhfpl7, Ficd, Ung, 2210016L21Rik,
ENSMUSG00000086054, Hnf1aos2, Triap1, Gatc, ENSMUSG00000096243, Gm14508, Prkab1, Gm3786, Oas1g, Trafd1, Gm42020, Pheta1, ENSMUSG00000104719, ENSMUSG00000105795, Anapc7, Kdm2b, A930024E05Rik, Gm43412, Kmt5a, Ubc, Gm10382, Stx2, Ran, Chchd2, Nupr2,
Tpst1, Kctd7, ENSMUSG00000104987, Gm42626, Castor2, Gm15627, Gtf2ird2, Eif4h, Bcl7b, Por, Polr2j, Serpine1, Cyp3a13, Lamtor4, Get4, Tmem184a, Chst12, ENSMUSG00000084934, Fbxl18, Zkscan5, Cyp3a11, Gm27033, Mir7k, ENSMUSG00000106733, Gm15409,
Gm42791, 5930430L01Rik, Gm15406, Gm15408, Brca2, Pon3, C1galt1, Mios, Glcci1, Samtor, Gm44411, Gm43924, Gm4876, Ing3, Gcc1, Tspan33, Klhdc10, Exoc4, Slc35b4, Akr1b10, Akr1b7, Gm7463, Gm23010, Casp2, Tpk1,
Lrrc61, Zfp775, ENSMUSG00000108117, Aoc1, Skap2, Gm44077, Tax1bp1, Gm43966, Znrf2, Pde1c, Pyurf, 0610030E20Rik, Suclg1, Gm43890, Tex261, ENSMUSG00000040078, Gfpt1, Cnbp, ENSMUSG00000107798, Ruvbl1, Slc6a6, Eogt, Frmd4b, Foxp1, Gm44116,
Rpl36-ps12, ENSMUSG00000098674, Ogg1, Gm15492, Brk1, Gm15082, Tmcc1, Zfp248, Wnt5b, Kdm5a, Hdhd5, Pex26, Dppa3, Gm18840, ENSMUSG00000055818, Ptms, 4930417O13Rik, Cd9, Pzp2, Gabarapl1, ENSMUSG00000097675, Magohb, Gm44958, Smim10l1, 4933406J09Rik,
Lockd, Slc15a5, 5330439B14Rik, St8sia1, Gm31108, Gm44086, Amn1, Leng8, D030047H15Rik, Ube2s, Zfp787, Obox4-ps1, Bbc3, Arhgap35, Ccdc61, Gipr, Polr1g, Ppp1r37, Rpl7a-ps8, Zfp180, ENSMUSG00000118562, Irgq, Rabac1, Mir7048, Lipe,
Bckdha, Exosc5, Mia, Gm21983, Blvrb, Zfp607b, Zfp60, Zfp59, Pak4, Zfp74, Zfp568, 1700020L13Rik, Wdr62, Kmt2b, Mir3569, Rbm42, Ffar2, Pdcd2l, Cebpg, ENSMUSG00000108333, Zfp975, Nucb1, Gm45486, Spty2d1, Gm32031,
Herc2, ENSMUSG00000094218, Mkrn3, Gm44752, ENSMUSG00000087834, Adamts17, Arrdc4, Nr2f2, ENSMUSG00000109028, 6030442E23Rik, ENSMUSG00000108427, ENSMUSG00000108812, Gm44738, Fanci, Pex11a, Wdr93, Wdr73, Sec11a, Gm44993, Abhd17c, ENSMUSG00000097016, Zfand6, 2610206C17Rik, Gm44996, 2310010J17Rik,
Picalm, Gm26981, Gm45039, Ints4, Pak1, Gm15635, ENSMUSG00000082210, P2ry2, Stard10, Gm45548, Stim1, Smpd1, Hpx, Arfip2, ENSMUSG00000089847, Gm45799, Wee1, Swap70, Ctr9, ENSMUSG00000085049, 1110004F10Rik, ENSMUSG00000087621, Rps13, Gm4366, Vps35l,
ENSMUSG00000108979, Acsm5, Lyrm1, Polr3e, ENSMUSG00000108697, ENSMUSG00000053081, Usp31, Cog7, Gm44987, Nsmce1, ENSMUSG00000082922, Ino80e, Hirip3, Pagr1a, Mylpf, Tbc1d10b, Zfp553, Zfp747, Zfp688, Zfp689, B130055M24Rik, Mcmbp, ENSMUSG00000108504, Ate1, Cfap46,
Cyp2e1, Gm45299, Hras, Lrrc56, Tspan32os, ENSMUSG00000099240, Dhcr7, Smim38, Zfp958, Arglu1, 4833411C07Rik, ENSMUSG00000109291, Grtp1, ENSMUSG00000099338, Erich1, ENSMUSG00000074461, Nek5, Smim19, Slc20a2, ENSMUSG00000097042, Golga7, Gm26714, ENSMUSG00000084543, Gm45343, 2310008N11Rik,
Erlin2, Rnf122, Pofut3, Gm45349, Dusp4, ENSMUSG00000054247, Slc7a2, Mtus1, ENSMUSG00000085672, ENSMUSG00000085445, Frg1, F11, Sorbs2, ENSMUSG00000077499, ENSMUSG00000105754, Ccdc110, Ankrd37, Snx25, Cfap97, Gm45693, Gm45244, Cenpu, Cdkn2aip, Vegfc, Palld,
Marchf1, 1700125H03Rik, Zfp930, Zfp963, Atp13a1, Zfp866, Gatad2a, Slc25a42, Arrdc2, Babam1, Gtpbp3, B3gnt3, Fam32a, Mir7068, Nr3c2, Otud4, Il15, Noazfp, Tbc1d9, ENSMUSG00000074228, Gm45823, Gm50464, Rtbdn, Get3, Lonp2,
Tent4b, ENSMUSG00000110216, Crnde, Ces1b, Ces1c, Ces1e, Gm45727, Bbs2, Gm15889, Gins3, Got2, Ces2a, Cbfb, Lrrc36, Nfatc3, Slc7a6os, Prmt7, ENSMUSG00000060019, ENSMUSG00000102271, Hp, Zfp612, Aars1, Glg1, Zfp1, Bcar1,
Atmin, Cmip, Gins2, ENSMUSG00000097773, Fbxo31, Ca5a, Banp, Gm27011, Zfpm1, Spg7, Coa6, ENSMUSG00000110498, Gm11168, Cwf19l2, Pdgfd, Dync2h1, Birc2, Med17, Mrpl4, ENSMUSG00000097439, Atg4d, Plppr2, Prkcsh, Odad3, Ecsit,
Elof1, Gm10701, Dpy19l1, Gm47772, Herpud2, Gm29642, Acad8, Thyn1, Zbtb44, ENSMUSG00000111673, 4930517E14Rik, Gm31408, Arhgap32, Gm27240, Dcps, Srpra, Foxred1, Ei24, Tbcel, Arhgef12, A030010E16Rik, Usp2, Rnf26, Gm26737, Gm49380,
Zpr1, Gm31816, Rexo2, Pts, Gm47077, Fdxacb1, Cfap68, Pou2af2, ENSMUSG00000099213, Zc3h12c, Acat1, Fbxo22, Nrg4, Tmem266, Lingo1, Neil1, Csk, Ccdc33, Parp6, Cln6, 2300009A05Rik, Gm16759, Smad6, Tipin, ENSMUSG00000095738,
Csnk1g1, Trip4, Ppib, Ice2, Ccnb2, Lipc, Cgnl1, ENSMUSG00000098915, Nedd4, Atosa, Leo1, ENSMUSG00000111580, Fbxo9, Cilk1, Senp6, Phip, Ibtk, ENSMUSG00000103715, Rwdd2a, Pgm3, Nt5e, Snhg5, Plscr2, Pls1, Gk5,
Tfdp2, Slc25a36, Nmnat3, Pik3cb, Gm18914, Gm47199, ENSMUSG00000101001, Amotl2, Inhca, Cdv3, Atp2c1, ENSMUSG00000090207, Gm17040, Ifrd2, Ip6k1, 4930535L15Rik, Dag1, Impdh2, Pfkfb4, Gm38004, Gm35715, Gm10030, Gm36251, Stt3b, Gm33460,
Xylb, Csrnp1, ENSMUSG00000111639, Xirp1, Gm39460, Ctnnb1, Cck, Cyp8b1, Lars2, Gm26401, Tfe3, Otud5, Gm6787, C1galt1c1, Gria3, Stag2, Enox2, Pabir2, Rtl8b, Ints6l, F8a, Idh3g, Ssr4, Hcfc1, Vbp1,
Pls3, Klhl15, Amer1, Zc4h2, Yipf6, Igbp1, Taf1, Gm19200, Jpx, ENSMUSG00000099189, Magt1, Cox7b, ENSMUSG00000093916, Brwd3, 2810403D21Rik, Hmgn5, Nap1l3, Zmat1, Kdm5c, Gm15201, Ctps2, S100g, Gemin8, Sox17, Gm37587,
Gm17100, Pcmtd1, ENSMUSG00000097797, Gm7470, Gm37143, Adhfe1, Gm15818, Gm29663, Slco5a1, Gm38376, Gm23169, Gm29570, Tram1, Lactb2, Gm36947, Kcnb2, Gm37138, Ly96, Pkhd1, Gm24723, Paqr8, Gm38224, Gm36949, Rims1, Fam135a,
Gm37580, Gm26607, Gm28437, Lmbrd1, Adgrb3, Gm20172, Gm37051, Gm9884, Gm37906, Gm24732, Gm37591, ENSMUSG00000101612, Prim2, 1700001G17Rik, Mir6896, Gm3052, Imp4, Vma22, Cfc1, Fam168b, Uggt1, Cnnm4, Ankrd23, ENSMUSG00000103159, Inpp4a,
ENSMUSG00000086064, Mgat4a, Lipt1, Rev1, Gm16152, ENSMUSG00000102984, Mir6349, Rpl31, Cnot11, ENSMUSG00000101299, Pou3f3, ENSMUSG00000060424, Gm20646, Nck2, Gm37536, ENSMUSG00000090243, Lrtm3, Tex30, Gulp1, ENSMUSG00000098549, Gm18303, Stk-ps2, Gm18849, Dnah7b, ENSMUSG00000092906,
Gm28319, Cavin2, 9330175M20Rik, Gm29453, Myo1b, Gm28178, Hibch, Akap19, Mstn, Dnah7a, Hecw2, Ccdc150, Gm36955, 4930444A19Rik, Mob4, Mars2, ENSMUSG00000100309, Gm37382, Satb2, Sgo2a, Aox3, Flacc1, Cflar, Tmem237, ENSMUSG00000097573,
Mpp4, Fzd7, Ica1l, Nbeal1, ENSMUSG00000102549, ENSMUSG00000089546, ENSMUSG00000086009, Pard3b, Pard3bos3, ENSMUSG00000100811, Gm37121, Gm24942, Gm12748, Fastkd2, Mdh1b, ENSMUSG00000044689, Mir6899, Gm28981, ENSMUSG00000102140, Fzd5, Idh1, Gm28925, Gm28926, Crygf, Unc80,
Gm37570, Gm38218, Lancl1, Gm16076, Gm29114, Atic, ENSMUSG00000101764, ENSMUSG00000094655, ENSMUSG00000093956, Marchf4, Rpl37a, Igfbp2, Teshl, Gm29186, ENSMUSG00000100444, Tns1, Tmbim1, Cnot9, Usp37, Zfand2b, Ankzf1, Atg9a, A630095N17Rik, Ptprn, Gmppa,
Gm28387, Sgpp2, ENSMUSG00000099561, Gm37884, Farsb, ENSMUSG00000099364, Gm29187, Mrpl44, Gm37902, ENSMUSG00000102721, Nyap2, Agfg1, ENSMUSG00000093782, Slc19a3, Gm37925, Gm16092, Gm7592, Gm55258, 9930111H07Rik, 4933407L21Rik, Armc9, Gm37152, Pde6d, Cops7b, Gm37447,
ENSMUSG00000095281, Kcnj13, Atg16l1, Gm38365, Usp40, Ugt1a9, Ugt1a6b, Gm15370, Gm52972, 1700067G17Rik, Gm37521, ENSMUSG00000103978, Gm28199, Espnl, Gm17090, Gm37036, Ankmy1, Capn10, Mab21l4, Crocc2, Sned1, Pask, Ppp1r7, Septin2, Hdlbp,
Sept2, 4930440C22Rik, Fam174a, Slco4c1, Panct2, Macir, 1810006J02Rik, Gm7967, Gm23434, Gm19029, Gm17634, Relch, Pign, Gm6651, Kdsr, Gm8080, Serpinb7, Gm38212, Gm36944, Tsn, Gm28466, Ralb, Gm37219, Gm37745, Tmem177,
Steap3, Gm29359, Gm38283, Insig2, Gm28912, Gm37478, Gpr39, Acmsd, Rab3gap1, Mcm6, Cxcr4, Yod1, ENSMUSG00000086706, Gm37084, Dyrk3, Gm37954, Fam72a, Nucks1, Slc45a3, Cdk18, Gm29629, Tmem81, Plekha6, Gm28040, Golt1a,
Kiss1, Snrpe, Atp2b4, Optc, Btg2, Adipor1, Rabif, Ppp1r12b, Ube2t, Elf3, Ipo9, Tmem9, Kif21b, Gm15850, Ddx59, 9230116N13Rik, Gm26979, Gm26930, Gm28501, Dennd1b, Cfhr2, Gm37599, B3galt2, Gm25663, Gm37749,
Gm29188, ENSMUSG00000103238, 1700025G04Rik, Rgl1, Apobec4, Gm46246, Npl, Rgs16, Teddm2, Mir8114, Gm9530, Mr1, Stx6, BC034090, Gm37622, ENSMUSG00000102837, Angptl1, Gm28693, Gm37578, Rasal2, Gm7412, Brinp2, Gm37861, Gm37367, Pappa2,
Tnr, Gm37731, Gm24719, 4930523C07Rik, ENSMUSG00000104111, Rabgap1l, Snord47, Gm50452, Gm25789, Snord80, Snord78, Gm23212, ENSMUSG00000105780, Gm37634, Cenpl, Dars2, ENSMUSG00000102817, Dnm3os, Myoc, Fmo4, Fmo1, Gm37273, Slc19a2, 1700029M03Rik, Sft2d2,
Gm37864, Dcaf6, ENSMUSG00000105249, Gm16565, ENSMUSG00000088618, Gm37469, Pou2f1, Gm26665, Gm7626, ENSMUSG00000103400, Gm37994, Mir6347, Mgst3, ENSMUSG00000096310, ENSMUSG00000099119, Nr1i3, Ufc1, Gm37154, Klhdc9, ENSMUSG00000091993, Gm37065, Vangl2, Apcs, Gm26077, Or10j27,
Aim2, Grem2, Kmo, Opn3, Chml, Gm38104, Gm37106, Gm38146, Gm37706, Akt3, Zbtb18, Spmip3, Desi2, Hnrnpu, Gm38300, ENSMUSG00000096474, Kif28, Ahctf1, ENSMUSG00000073486, ENSMUSG00000103636, Gm31728, Itpkb, ENSMUSG00000055676, Lefty1, Ephx1,
Nvl, Cnih4, Wdr26, Gm37018, ENSMUSG00000102234, Gm8197, Susd4, ENSMUSG00000094807, Gm37986, Gm38332, Gm37223, Mtarc2, Iars2, Gm37785, Bpnt1, Gm9722, Gm38155, Gm37929, Ush2a, Gm25269, Kcnk2, Smyd2, ENSMUSG00000097845, Spata45, Ppp2r5a,
ENSMUSG00000103114, Traf5, Gm26879, Gm37055, Rcor3, ENSMUSG00000094131, A730013G03Rik, Sertad4, Gm2367, A130010J15Rik, Gm15872, 4930503O07Rik, Gm16897, Gm32250, Gm6667, Iyd, Gm30570, Gm21781, Ccdc170, Esr1, Rgs17, Ipcef1, Gm15536, Cnksr3, Lats1,
Ppil4, Ginm1, Ust, Gm24374, Gm48744, ENSMUSG00000112146, ENSMUSG00000101621, Gm48279, Shprh, Fbxo30, ENSMUSG00000097007, Utrn, Phactr2, Adat2, Pex3, Txlnb, Gm20655, Reps1, Nhsl1, Arfgef3, Gm32926, Perp, Tnfaip3, Il20ra, Map3k5,
Map7, Bclaf1, ENSMUSG00000069713, Myb, ENSMUSG00000112405, Gm48386, Gm5420, ENSMUSG00000097705, Gm47843, Taar2, Taar7e, Enpp1, Enpp3, Akap7, Gm36908, ENSMUSG00000112803, Gm9767, Tmem200a, Gm48084, Gm17917, Ptprk, Gm47834, Mtcl3, ENSMUSG00000056316, ENSMUSG00000110830,
ENSMUSG00000096841, Gm47483, Rnf146, Gm30698, Cenpw, Trmt11, Hint3, Gm48335, Tpd52l1, Gm7909, Gm8793, Rsph4a, Calhm5, Tspyl1, ENSMUSG00000046463, Marcks, ENSMUSG00000097742, ENSMUSG00000094521, Fyn, Gm16364, Traf3ip2, Traf3ip2os1, Rev3l, Slc60a2a, Slc16a10,
Gtf3c6, Ddo, Ak9, Gm47473, ENSMUSG00000111131, Armc2, 1700016J18Rik, Foxo3, Afg1l, Gm26464, Gm48671, Pdss2, Gm47857, Bend3, Mtres1, Cd24a, Qrsl1, Rtn4ip1, Gm35028, Gm48065, Gm47392, Gm6983, Prep, Hace1, D030045P18Rik,
Gm35430, Gm47331, Grik2, Gm48123, Ascc3, Rfx6, 4933411G06Rik, ENSMUSG00000112270, Dcbld1, Gopc, Cep85l, Gm47641, Gm20597, Asf1a, Mcm9, Fam184a, Lims1, Ranbp2, Septin10, Gm53043, P4ha1, Micu1, Gm17148, ENSMUSG00000091184, Spock2,
ENSMUSG00000112592, Unc5b, Gm36750, ENSMUSG00000112058, Gm28447, Aifm2, Mir5108, Vps26a, ENSMUSG00000112901, Dna2, Gm31763, Gm47078, ENSMUSG00000112793, Gm33035, Slc16a9, Fam13c, ENSMUSG00000112108, Pcdh15, Gnaz, Rsph14, Rab36, Bcr, Specc1l, ENSMUSG00000084622, Cabin1,
ENSMUSG00000112789, Mir678, Dip2a, 2610028H24Rik, Slx9, Sumo3, Lrrc3, 2610008E11Rik, C2cd4c, Gzmm, Elane, Med16, ENSMUSG00000095023, Arid3a, Wdr18, Gpx4, Cbarp, Cirbp, Gm15122, Pcsk4, Reep6, ENSMUSG00000104429, Abhd17a, Gm29093, Oaz1,
Lmnb2, Zbtb7a, Snord37, Cactin, Fzr1, ENSMUSG00000111985, BC024063, AU041133, Zfp938, Txnrd1, Gm38560, Eid3, ENSMUSG00000112084, Gm47244, Gm25657, Cry1, ENSMUSG00000098852, 1810014B01Rik, Hsp90b1, Mybpc1, Actr6, Anks1b, Gm47084, Mir1251, Rmst,
ENSMUSG00000076238, Gm3523, Cfap54, Cdk17, Elk3, Mir7688, Hal, Metap2, Gm18391, Gm48880, 5730420D15Rik, ENSMUSG00000112439, Gm47671, ENSMUSG00000112289, Gm33377, Gm47719, Gm47718, Gm48427, Gm48507, Gm33981, Gm34297, Atp2b1, Gm48761, Poc1b, Gm34921,
LOC118567817, Mgat4c, Gm47221, Gm47226, Gm48205, Ccdc59, Mettl25, Ptprq, Nav3, Gm47058, Csrp2, Bbs10, Gm28592, Gm20758, Glipr1l1, Glipr1l3, Kcnc2, Gm47492, Gm22507, Tph2, Tmem19, Lgr5, Ptprr, Cnot2, Best3,
Cct2, Cpsf6, Gm32235, Gm32365, Gm37852, Gm4065, Gm47480, Cand1, Grip1, Gm47009, Wif1, Gm10741, Gm48435, ENSMUSG00000112539, ENSMUSG00000111926, Gm50454, Tbk1, D930020B18Rik, Gm36041, Gm48878, Ppm1h, Gm36208, Mon2, Gm22958, ENSMUSG00000112208,
Avil, Kif5a, Mars1, ENSMUSG00000098057, R3hdm2, Rdh16, Rdh16f2, Rdh7, ENSMUSG00000112446, Hsd17b6, ENSMUSG00000112909, Ptges3, Atp5f1b, Snord59a, Rbms2, Gls2, Gm52965, Timeless, Pan2, Cnpy2, Gm23182, Coq10a, Gm17201, Rnf41, Gm26347,
Myl6, Myl6b, Gm47540, Ikzf4, Gm26876, Dgka, Ormdl2, Sarnp, Gdf11, Rdh5, ENSMUSG00000097691, Gm31793, ENSMUSG00000082658, Rnf185, 8430429K09Rik, Gm11945, Smtn, ENSMUSG00000098503, ENSMUSG00000098948, Osbp2, Tcn2, Gal3st1, Mtfp1, Mtmr3, Zmat5,
Ap1b1, Znrf3, Xbp1, Ccdc117, Gm22471, Pold2, Gck, Gm11967, Nudcd3, A730071L15Rik, Ddx56, Ogdh, Ppia, Gm22123, Ccm2, Gm24000, Gm36954, 1700042O10Rik, Ddc, Gm25058, Cobl, Plek, Cnrip1, C1d, ENSMUSG00000104244,
Aftph, ENSMUSG00000093168, ENSMUSG00000077621, ENSMUSG00000092626, Zrsr1, Commd1, Commd1b, Fam161a, Usp34, Pus10, Pex13, Bcl11a, ENSMUSG00000086439, Mir6372, ENSMUSG00000032985, ENSMUSG00000086725, Rtn4, Eml6, Sptbn1, Acyp2, Gpr75, Erlec1, Chac2, Gm38061, Cpeb4,
Rhbdf1, Gm12112, Fgf18, ENSMUSG00000073052, Kcnip1, Insyn2b, ENSMUSG00000064577, Mir146, Pttg1, Gm12150, Adra1b, Rnf145, ENSMUSG00000086686, ENSMUSG00000083017, Mir8100, Itk, Havcr1, Gm23039, Gm12178, Rack1, Gm25296, Trim7, Cdk2ap1rt, Irgm1, Ifi47,
ENSMUSG00000082116, Or2o1, Mgat1, Rnf130, Mir340, Mgat4b, Maml1, Clk4, Hnrnpab, Nhp2, Rmnd5b, Trappc2b, ENSMUSG00000084744, Sec24a, Sar1b, Jade2, Gm12207, Vdac1, Shroom1, Gm74490, ENSMUSG00000085718, Gm12214, Irf1, ENSMUSG00000082271, Rapgef6,
Lyrm7, Gpx3, Gm2a, Faxdc2, Gm12246, Lypd8l, Or5af2, H2bc27, H2bc26, Guk1, Cops3, ENSMUSG00000098502, Tom1l2, Drc3, Gid4, Atpaf2, Mief2, Slc47a2, Akap10, Zswim7, Ttc19, Cenpv, Zfp287, ENSMUSG00000084020, Gm10428,
Zfp286, ENSMUSG00000086490, Mir744, Dnah9, Gm12296, ENSMUSG00000085926, Glp2r, Cfap52, Mfsd6l, Slc25a35, Ctc1, Aurkb, Kcnab3os, Kdm6b, Dnah2, Fxr2, Gm12309, Eif4a1, Tnfsf13, Nlgn2, Tmem256, Tmem95, Phf23, Dlg4, Asgr1,
Slc16a13, Gm21988, Rnasek, Pelp1, Med11, Cxcl16, Zmynd15, Pfn1, Kif1c, Inca1, Rpl23a-ps2, Rpain, Nup88, Dhx33, Pimreg, Txndc17, 4933427D14Rik, Gm57849, Mybbp1a, Zzef1, Cyb5d2, Camkk1, 4732414G09Rik, Or1e19, Mnt,
Gm28180, Rps12-ps19, ENSMUSG00000106179, Rilp, Slc43a2, Mir3971, Rph3al, Liat1, Dbil5, Gemin4, Timm22, Nufip2, Fam222b, Mir7653, Supt6, Sdf2, Pigs, Slc46a1, Vtn, Tmem97, Ccnq, Lyrm9, Evi2b, Utp6, Psmd11,
5530401A14Rik, ENSMUSG00000109297, Cct6b, Zfp830, Rad51d, ENSMUSG00000083161, Slfnlnc, Heatr6, ENSMUSG00000085235, Hnf1b, Synrg, Dusp14, Tada2a, Gm11437, Acaca, Chct1, Ppm1d, Gm11443, Brip1, Brip1os, Ints2, Mir21a, Vmp1, Ptrh2, Ska2,
Prr11, ENSMUSG00000099291, ENSMUSG00000104856, ENSMUSG00000098641, ENSMUSG00000104896, Vezf1, Mrps23, ENSMUSG00000081304, Gm15893, Scpep1, Dgke, Pctp, Tmem100, ENSMUSG00000077706, Cox11, Stxbp4, Ca10, Spag9, B230206L02Rik, Tob1, Pdk2, Kat7, Fam117a, Zfp652, ENSMUSG00000085578,
Gm11534, Snf8, Gm11537, Cbx1, Cdk5rap3, D030028A08Rik, Mrpl10, Lrrc46, Gpr179, Pcgf2, B230217C12Rik, Fbxo47, Gm11630, Med1, Pgap3, Zpbp2, Gsdma2, Gm12359, Casc3, Wipf2, ENSMUSG00000088485, Cdc6, Rara, Krt27, Krt23,
Krtap17-1, Gast, Hap1, Jup, Klhl11, Ghdc, Stat3, Coasy, Plekhh3, Wnk4, Coa3, Cntd1, ENSMUSG00000076227, ENSMUSG00000082478, G6pc1, Gm52986, Aarsd1, Rpl27, ENSMUSG00000065820, ENSMUSG00000064702, ENSMUSG00000065251, Ppy, ENSMUSG00000084200, G6pc3, Rundc3a,
Grn, Eftud2, Kif18b, 2410004I01Rik, Nmt1, Map3k14, ENSMUSG00000078635, Plekhm1, Arf2, Mettl2, ENSMUSG00000080681, Gm9910, Cyb561, Dcaf7, Limd2, ENSMUSG00000075480, Ddx42, Ccdc47, Ern1, Tex2, Pecam1, Milr1, Polg2, Mir3064, Smurf2,
ENSMUSG00000099125, Nol11, Gm11714, Gm11722, Helz, ENSMUSG00000059706, Gm52957, Prkca, Gm11656, Cep112, Gna13, Gm11696, Slc16a6, Prkar1a, Abca9, Abca5, Map2k6, Kcnj16, Gm11674, ENSMUSG00000078251, 4932435O22Rik, Btbd17, Nat9, Slc38a12, Otop3,
Hid1, Cdr2l, Mir3968, Nt5c, Gm23699, Tmem94, Unk, Sphk1, Snhg16, Snord1c, ENSMUSG00000098792, Jmjd6, Mettl23, ENSMUSG00000085434, Pgs1, Rbfox3, Gaa, Rnf213, Gm11766, Baiap2, Gm11767, Aatk, Cep131, ENSMUSG00000085501, Tspan10,
Oxld1, Ccdc137, Slc25a10, ENSMUSG00000086929, Arhgdia, ENSMUSG00000102881, Aspscr1, Rac3, Fn3krp, Tbcd, Rab10os, Asxl2, 1110002L01Rik, Dtnb, Dtnbos, Efr3b, 2900045O20Rik, Fkbp1b, Wdcp, ENSMUSG00000111889, Rhob, Slc7a15, ENSMUSG00000042976, Laptm4a, Gm38407,
7420701I03Rik, ENSMUSG00000103287, Vsnl1, Gm6867, Gm48606, E2f6, ENSMUSG00000118655, Ywhaq, Gm4419, Gm19196, Cys1, Mboat2, 2900060N12Rik, Kidins220, ENSMUSG00000113774, Adi1, Myt1l, Sntg2, Dld, Dus4l, Cog5, Prkar2b, Gm33308, ENSMUSG00000112171, Gm19056,
Gm18622, Sypl1, 4933406C10Rik, Cdhr3, F730043M19Rik, Efcab10, Atxn7l1os2, Gm47506, Snx13, ENSMUSG00000113792, Ahr, Gm48236, Agr2, Ube2frt, Mir5099, ENSMUSG00000113933, Gm34809, Arl4a, Lsmem1, Gm7008, Gm47954, Immp2l, Pnpla8, Gm15901, Gm33680,
Nova1, 1810007C17Rik, Gm40418, G2e3, Ap4s1, Gm46328, Cfl2, ENSMUSG00000113209, Ppp2r3c, Prorp, ENSMUSG00000112348, Ralgapa1, ENSMUSG00000046747, ENSMUSG00000092949, Brms1l, Mbip, Nkx2-1, Prps1l3, Foxa1, ENSMUSG00000112911, Gm46329, Clec14a, Gemin2, Pnn, Gm6068,
Gm48358, Fkbp3, Fancm, Mdga2, Gm47454, Gm19176, Rps29, ENSMUSG00000099021, ENSMUSG00000105788, ENSMUSG00000106279, Lrr1, Dnaaf2, Gm49384, Klhdc2, Nemf, Cdkl1, ENSMUSG00000020992, Atl1, Map4k5, ENSMUSG00000089153, Trim9, ENSMUSG00000112945, Arid4a, 3110056K07Rik, ENSMUSG00000113278,
Daam1, L3hypdh, Rtn1, Gm48143, Gm26709, Six1, Six4, Cdc50b, Hif1a, Syt16, Syne2, Mir5101, Zbtb1, Zbtb25, Sptb, Gpx2, Rab15, ENSMUSG00000112003, Pals1, Plek2, Plekhh1, Vti1b, Rdh11, Rdh12, Rad51b,
Zfyve26, Gm47752, ENSMUSG00000097729, Exd2, ENSMUSG00000112421, Ccdc177, 1700052I22Rik, Synj2bp, Ttc9, Map3k9, Rgs6, ENSMUSG00000102029, Dpf3, Dcaf4, Rbm25, Gm29361, Acot2, Acot3, Gm40474, Mideas, Syndig1l, Isca2, Npc2, Gm38355, Acyp1,
Gm47819, Fos, ENSMUSG00000103301, Ift43, Angel1, Pomt2, Gstz1, Gm48806, Sptlc2, Gm48873, Slirp, ENSMUSG00000079036, Gm37980, ENSMUSG00000080680, Gtf2a1, Ston2, ENSMUSG00000112598, ENSMUSG00000111885, Kcnk10, Gm48063, Eml5, 3300002A11Rik, Foxn3, Gm26839, Psmc1,
Gm48296, Gm10433, Dglucy, Gm48771, Ccdc88c, Atxn3, Lgmn, Golga5, Chga, Lyset, Moap1, Gm47042, Ifi27, Serpina10, Serpina4-ps1, Serpina3k, Serpina3m, Serpina3n, Gm47650, ENSMUSG00000088789, Mir3069, Ak7, Vrk1, Eml1, Wars1,
Wdr25, ENSMUSG00000113306, Mir3071, Mir136, ENSMUSG00000097451, ENSMUSG00000088294, Gm23787, Mir667, Gm47187, Ppp2r5c, Gm19605, Gm35558, Gm17111, Gm26912, Gm48632, Exoc3l4, Mark3, Gm15996, 5033406O09Rik, Atp5mj, Gm38123, Cep170b, ENSMUSG00000113830, Mir6941, ENSMUSG00000076646,
Vipr2, ENSMUSG00000105984, Gm48618, Sp4, Macc1, Asb13, Net1, Akr1c19, Akr1c6, Akr1c20, Akr1e1, ENSMUSG00000094772, ENSMUSG00000053499, Klf6, Gm48257, Gm48261, Gm8784, Gm48887, Gm48871, Zmynd11, Gm47405, Chrm3, Edaradd, Gm47882, B3galnt2,
Ggps1, Arid4b, Gm26129, Gm48408, B230303A05Rik, Inhba, Vps41, Trgv1, Pgbd1, ENSMUSG00000085788, H4c11, H2ac15, H2bc15, ENSMUSG00000105580, H1f5, H2ac22, ENSMUSG00000106281, Mir1983, H4c9, Vmn1r-ps97, Vmn1r-ps102, Vmn1r214, Vmn1r216, Vmn1r-ps135, 4930557F10Rik,
4930586N03Rik, Zfp322a, H4c8, Gm11335, H2ac10, ENSMUSG00000105109, H3c8, H2bc7, H2ac7, ENSMUSG00000105924, H3c4, H2bc4, H2ac6, ENSMUSG00000104997, H1f6, Hfe, Gm11338, H2ac4, H3c2, ENSMUSG00000106203, H4c2, ENSMUSG00000075029, Gm11341, Cmah, Gmnn
